Organism: Danio rerio
Source: Alliance of Genome Resources disease annotations
Evidence codes: IEA electronic annotation

Associated genes (2):
- pycr1a (pyrroline-5-carboxylate reductase 1a): implicated via orthology, IEA based on PYCR2 (Hsa)
- pycr1b (pyrroline-5-carboxylate reductase 1b): implicated via orthology, IEA based on PYCR2 (Hsa)

Disease: hypomyelinating leukodystrophy 10
A hypomyelinating leukodystrophy characterized by autosomal recessive inheritance of progressive postnatal microcephaly, severely delayed psychomotor development and hypomyelination that has material basis in homozygous mutation in the PYCR2 gene on chromosome 1q42.
Identifier: DOID:0060788
Synonyms: HLD10
Parent terms: is a autosomal recessive disease; is a hypomyelinating leukodystrophy
